# ZNF354A (zinc finger protein 354A)

Organism: Homo sapiens
Source: ChEA3 tissue library, brain
Content: genes co-expressed with the factor in samples of this tissue

Co-expressed genes (300):
MLH3, AC079781.7, RP11-615J4.4, GOLGA4, CTD-2561J22.1, RP11-131O15.2, LINC03043, PROM1, SLC29A4P1, SRMP1, TMEM202, RP11-285M22.2, CTD-2540L5.9, NENFP2, RP11-232D9.1, NDUFB8P1, ACTBP6, TXNL1P1, CCT7P2, RP4-717I23.2, RP11-697H10.1, CEP295NL, LIPG, SKIC3, CMA1,
GMNC, RLIMP1, LINC02914, LHB, WTAP, CRIPAK, TECRL, RP11-201O14.1, RP11-97F8.1, SLC35A1, KIF20B, AC009237.17, AC009238.7, CNOT7, RP11-989E6.13, CACUL1, PCNAP1, KRT8P47, POTEC, TMLHE, TOPAZ1, LCLAT1, WDR89, SNRPGP10, CCL3P1,
ADAD1P2, NIPAL1, PHIP, CTD-2343P13.1, RP11-749H20.3, DELEC1, MRPL3P1, NXNL2, CTD-3214H19.12, EXPH5, HSPE1P28, RP11-119H12.4, FAM20B, SLFN12L, LDHAL6CP, ALPK1, THUMPD1, SRSF3, RP11-529A4.4, NRXN3, CSNK1A1, LRRC39, PCMTD2, TBC1D3JP, RP11-678D18.1,
OR5M2P, SYNCRIP, PAPOLA, TCF4, RP11-268I9.1, THOC2, TLK1, MORF4L1P4, TMEM33, ETNK1, AC126544.4, ADH4, PATE4, SSR1, RP3-466I7.1, IGDCC4, CHD9, ZNF148, CNN3P1, SLC25A51P3, CD274, COPB1, RP11-1267H10.3, VN1R38P, REST,
GTF2E1, UBA6, CFAP69, SRSF6, TTK, RDH16, BAZ1A, FAM133CP, AP006294.2, RUMY3, FAM76A, ANKRD10, MRPL3, TMCC1P1, MMS22L, HTR3B, CEP44, ORC4, EIF4E, RP11-342A23.1, TMTC3, PGGT1B, MYO3A, TPH2, RP11-113D6.10,
RP11-2A1.1, CPN2, HSPBAP1, PSG10P, SYNE2, RP13-157F18.2, ANXA8L1, TMEM52B, GEN1, MTTP, PON2, MARCKS, GPN1, DYNC2H1, ZNF662, IFT88, ZNF292, AKAP13, LHX2, EYS, NPY1R, POU5F2, RP4-673D20.3, EFCAB3, KMT2C,
MIER1, GPR141, NHSL1, AK6, CDH6, SEC31B, AC092066.6, PCDHA4, RP13-122B23.9, ESF1, PTBP2, HTN1, VNN3P, TEX56P, VN1R20P, SLC15A5, SREK1, ARID2, ATP5MFP6, CAPZA1, SNIP1, AC144530.1, STXBP4, GADL1, SRPX2,
CENPK, TCF12, HDAC9, ARHGEF6, AP000866.1, ARL17B, DDX3Y, CCDC82, FGF22, CDC50CP, PKD1L2, NFIB, ZNF229, G2E3, C6orf62, GLCCI1, LSM12, SNTN, GPBP1, ZNF43, ZNF654, C4BPB, CDK1, COLEC11, CLEC4E,
CTD-2666L21.1, RP11-153M7.3, GGNBP1, MTPAP, ZNF624, DHX32, ARID4A, LARP4B, ZMYM4, RP11-368J21.3, LGSN, ST6GALNAC3, B3GALT1, OR4A14P, CHMP1B2P, C18orf54, ARRDC3, NUDT16L2P, WEE1, STMN1, UBE2G1, CASP14, DEPDC1B, ZNF66, RBMX,
POGZ, LPP, INSL6, LLNLF-191C12.1, UBE2W, KANSL1L, RBM39, TP53INP1, APELA, ZNF732, RAD51AP1, STRN3, CTD-2554C21.2, PAIP1, ZNF286A, INTS6, PPP2R5E, ATP10B, PRIMPOL, CD40LG, GAS2L3, ATP6V0E1P1, SRGAP2B, TADA1, ELMOD2,
ATP6V1G1P7, AMIGO2, C1orf56, ADAD2, PRH1, PUM3, CA5B, TEX35, CBX5, DCPH1, C3orf70, SUZ12, CENPE, ZNF807P, RP11-777B9.4, CD19, GALR1, PRDX3, STAG3L1, C4orf36, SULT1C4, EEF1A1P34, PRR4, MAP3K1, CALM2,
MPHOSPH9, RP11-203I2.2, RP11-572P18.1, SULT1C5P, OGA, SCART1, ACSM2A, ZNF527, ZNF480, PPP1R2, NOC3L, CRB1, REXO1L1P, KRABD1, RP11-11M20.2, PDCD10, RP1-76C18.1, SET, AACSP1, LRRC37BP1, FCAR, CTD-2576D5.3, MSL2, MMP16, MCOLN3
